Hemostasis
Homo sapiens, miEAA, miRPathDB Reactome mature

microRNAs (46):
hsa-miR-203a-5p, hsa-miR-4662a-3p, hsa-miR-125a-5p, hsa-miR-184, hsa-miR-199a-5p, hsa-miR-29a-3p, hsa-miR-17-3p, hsa-miR-3944-3p, hsa-miR-30a-3p, hsa-miR-195-5p, hsa-miR-155-5p, hsa-miR-6821-5p, hsa-miR-16-5p, hsa-miR-451a, hsa-miR-23b-3p, hsa-miR-3191-5p, hsa-miR-365a-3p, hsa-miR-9-3p, hsa-miR-1-3p, hsa-miR-200b-3p, hsa-miR-3181, hsa-miR-585-3p, hsa-miR-126-3p, hsa-miR-1268a, hsa-miR-19a-3p,
hsa-miR-15a-5p, hsa-miR-671-5p, hsa-miR-29b-3p, hsa-miR-135a-5p, hsa-miR-143-3p, hsa-miR-106a-5p, hsa-miR-224-5p, hsa-miR-200a-3p, hsa-miR-6716-5p, hsa-miR-1268b, hsa-miR-6846-3p, hsa-miR-200c-3p, hsa-miR-193a-3p, hsa-miR-663a, hsa-miR-218-5p, hsa-miR-34a-5p, hsa-miR-5693, hsa-miR-6068, hsa-miR-15b-5p, hsa-miR-891a-5p, hsa-miR-493-3p
